Organism: Homo sapiens
Source: Harmonizome dataset HPO Gene-Disease Associations
Set type: phenotype
Association: gene-phenotype associations by mapping disease genes to disease phenotypes
Measurement: association by data aggregation

Genes (37):
- ACVRL1 (activin A receptor like type 1)
- AKT1 (AKT serine/threonine kinase 1)
- APC (APC regulator of Wnt signaling pathway)
- AXIN2 (axin 2)
- BMPR1A (bone morphogenetic protein receptor type 1A)
- BUB1 (BUB1 mitotic checkpoint serine/threonine kinase)
- BUB1B (BUB1 mitotic checkpoint serine/threonine kinase B)
- BUB3 (BUB3 mitotic checkpoint protein)
- CEP57 (centrosomal protein 57)
- CTNNB1 (catenin beta 1)
- ECE1 (endothelin converting enzyme 1)
- EDN3 (endothelin 3)
- EDNRB (endothelin receptor type B)
- ENG (endoglin)
- GDF2 (growth differentiation factor 2)
- GDNF (glial cell derived neurotrophic factor)
- GNAS (GNAS complex locus)
- GREM1 (gremlin 1, DAN family BMP antagonist)
- KLLN (killin, p53 regulated DNA replication inhibitor)
- L1CAM (L1 cell adhesion molecule)
- MLH1 (mutL homolog 1)
- MSH2 (mutS homolog 2)
- MSH6 (mutS homolog 6)
- MUTYH (mutY DNA glycosylase)
- NRTN (neurturin)
- PIK3CA (phosphatidylinositol-4,5-bisphosphate 3-kinase catalytic subunit alpha)
- PMS2 (PMS1 homolog 2, mismatch repair system component)
- PTCH1 (patched 1)
- PTCH2 (patched 2)
- PTEN (phosphatase and tensin homolog)
- RET (ret proto-oncogene)
- SDHB (succinate dehydrogenase complex iron sulfur subunit B)
- SDHC (succinate dehydrogenase complex subunit C)
- SDHD (succinate dehydrogenase complex subunit D)
- SMAD4 (SMAD family member 4)
- STK11 (serine/threonine kinase 11)
- SUFU (SUFU negative regulator of hedgehog signaling)

Set: intestinal polyp
A discrete abnormal tissue mass that protrudes into the lumen of the intestine and is attached to the intestinal wall either by a stalk, pedunculus, or a broad base. (Human Phenotype Ontology, HP_0005266)
Link: http://compbio.charite.de/hpoweb/showterm?id=HP:0005266
